Organism: Xenopus tropicalis
Source: Gene Ontology annotations
Aspect: cellular component
Evidence codes: IBA biological aspect of ancestor; IEA electronic annotation

Genes annotated directly (2):
- ascc3 (activating signal cointegrator 1 complex subunit 3): part of, IEA
- trip4 (thyroid hormone receptor interactor 4): part of, IEA; IBA

GO term: RQC-trigger complex
A ribosome disassembly complex which dissociates stalled ribsome subunits as part of the ribosome quality control pathway. RQT complex is composed of a RNA helicase-family protein yeast Rqt2 (human ASCC3), a ubiquitin-binding protein yeast Rqt3, (human ASCC2), and Rqt4 (human TRIP4). The human complex has an additional component protein ASCC1 and can act as a transcriptional coactivator by interacting with transcription factors such as NF-kappa B.
Identifier: GO:0180022
Synonyms: activating signal cointegrator 1 complex; ASC-1 complex; RQT complex
Parent terms: is a protein-containing complex
